Adult Penile Carcinoma
Homo sapiens, DisGeNET, all sources

UMLS: C3900097
Class: Neoplastic Process

Score below 0.1, mostly text-mined (37):
- CDKN2A (cyclin dependent kinase inhibitor 2A)
- EGFR (epidermal growth factor receptor)
- PIK3CA (phosphatidylinositol-4,5-bisphosphate 3-kinase catalytic subunit alpha)
- AKT1 (AKT serine/threonine kinase 1)
- PIK3CB (phosphatidylinositol-4,5-bisphosphate 3-kinase catalytic subunit beta)
- PIK3CD (phosphatidylinositol-4,5-bisphosphate 3-kinase catalytic subunit delta)
- PIK3CG (phosphatidylinositol-4,5-bisphosphate 3-kinase catalytic subunit gamma)
- TP53 (tumor protein p53)
- SMUG1 (single-strand-selective monofunctional uracil-DNA glycosylase 1)
- H3P10 (H3 histone pseudogene 10)
- ANXA1 (annexin A1)
- BIRC5 (baculoviral IAP repeat containing 5)
- KLK3 (kallikrein related peptidase 3)
- AR (androgen receptor)
- CASP8 (caspase 8)
- CSN1S1 (casein alpha s1)
- DNMT3B (DNA methyltransferase 3 beta)
- EGF (epidermal growth factor)
- FAT1 (FAT atypical cadherin 1)
- GPS1 (G protein pathway suppressor 1)
- HRAS (HRas proto-oncogene, GTPase)
- KRAS (KRas proto-oncogene, GTPase)
- MGMT (O-6-methylguanine-DNA methyltransferase)
- PTHLH (parathyroid hormone like hormone)
- RPS29 (ribosomal protein S29)
- SOX9 (SRY-box transcription factor 9)
- THBS1 (thrombospondin 1)
- TLR4 (toll like receptor 4)
- TYMS (thymidylate synthetase)
- TNFSF10 (TNF superfamily member 10)
- RASSF2 (Ras association domain family member 2)
- RASSF1 (Ras association domain family member 1)
- CADM1 (cell adhesion molecule 1)
- AGO2 (argonaute RISC catalytic component 2)
- CD274 (CD274 molecule)
- CEACAM19 (CEA cell adhesion molecule 19)
- MIR204 (microRNA 204)
